GO term: protein phosphorylation
Species: Homo sapiens
Database: Gene Ontology annotations
Description: The process of introducing a phosphate group on to a protein.
Identifier: GO:0006468
Synonyms: protein amino acid phosphorylation
Parent terms: is a phosphorylation; is a protein modification process
Child terms with annotated genes: I-kappaB phosphorylation (2); JUN phosphorylation (1); regulation of translational initiation by eIF2 alpha phosphorylation (1); peptidyl-serine phosphorylation (36); peptidyl-threonine phosphorylation (18); peptidyl-tyrosine phosphorylation (50); protein autophosphorylation (101)
Aspect: biological process
Evidence codes: IC inferred by curator; IDA direct assay; IGI genetic interaction; IMP mutant phenotype; ISS sequence or structural similarity; NAS non-traceable author statement; TAS traceable author statement

Genes annotated directly (204):
- PRKACA: involved in, IDA PMID:28613156
- MAP3K9: involved in, IDA PMID:15610029
- TEC: involved in, TAS PMID:7934162
- ERN1: involved in, IDA PMID:9637683
- RPS6KA4: involved in, IDA PMID:9792677
- PLK2: involved in, IDA PMID:20352051
- PRKD2: involved in, NAS PMID:11062248; IDA PMID:22228765
- MERTK: involved in, TAS PMID:8086340
- SYK: involved in, IDA PMID:17681949
- YWHAZ: involved in, IMP PMID:31024343
- CSNK1A1: involved in, TAS PMID:10777483; IDA PMID:18305108
- CREB1: acts upstream of or within, IDA PMID:8798441
- LIPE: involved in, TAS PMID:3420405
- PLK3: involved in, TAS PMID:8702627
- FASTK: involved in, IDA PMID:7544399
- PRKCA: involved in, IDA PMID:10770950
- CAMKK2: involved in, IDA PMID:11395482
- FER: involved in, TAS PMID:2725517
- PINK1: involved in, IDA PMID:14607334; IMP PMID:18957282; IDA PMID:25527291; IDA PMID:32139798
- MAP3K6: involved in, IDA PMID:9875215
- MAP3K1: involved in, NAS PMID:9808624
- DAPK2: involved in, IDA PMID:10376525
- CLK2: involved in, IDA PMID:20682768; IDA PMID:28289210; IDA PMID:9637771
- MARK2: involved in, IDA PMID:14976552; IMP PMID:23666762; NAS PMID:8274451
- CCNE1: acts upstream of or within, IMP PMID:10500095
- MTOR: acts upstream of or within, IMP (has input RPS6KB1) PMID:31915252
- DAPK3 (death associated protein kinase 3): involved in, IDA PMID:10356987
- CILK1: involved in, IDA PMID:10699974
- SGK2: involved in, NAS PMID:12397388
- PRKAG1: involved in, TAS PMID:2342480
- MAPK3: involved in, IDA PMID:7687743
- STK38: involved in, IDA PMID:12493777
- PRKCH: involved in, TAS PMID:1986216; IMP PMID:22304920
- IRAK3: involved in, IDA PMID:10383454
- PRKCZ: involved in, IDA PMID:10770950; IDA PMID:17313651
- ACVR1C: involved in, IC PMID:12063393
- BCR: involved in, TAS PMID:1657398
- MAP3K20: involved in, IDA PMID:11836244
- GLYCTK: involved in, IDA PMID:16753811
- PLK1 (polo like kinase 1): involved in, IDA PMID:22701722
- TAOK3: involved in, IMP (happens during response to endoplasmic reticulum stress; has input TRAF2) PMID:11278723
- RAF1: involved in, TAS PMID:8063729
- GMFB: involved in, TAS PMID:7598724
- TNK1: involved in, TAS PMID:8632913
- WNK1: involved in, IDA PMID:10660600
- CDC42BPG: involved in, IDA PMID:15194684; NAS PMID:9341881
- MAP4K2: involved in, IDA PMID:11784851
- AAK1 (AP2 associated kinase 1): involved in, IDA PMID:17494869; IDA PMID:18657069
- BRAF: involved in, TAS PMID:2284096
- ILF3: involved in, IDA PMID:21123651
- BMX: involved in, TAS PMID:7970727
- ROS1: involved in, IDA PMID:16885344
- IGFBP3 (insulin like growth factor binding protein 3): acts upstream of or within, IDA PMID:17434920
- LIMK1: involved in, IDA PMID:22328514; IMP PMID:23633677; TAS PMID:8537403
- STK17A: involved in, IDA PMID:9786912
- IKBKB: involved in, IDA PMID:15084260; NAS PMID:9346484
- PRKD3: involved in, TAS PMID:10231560
- HIPK3: involved in, IDA PMID:14766760
- COPS8 (COP9 signalosome subunit 8): involved in, IDA (has input JUN) PMID:9535219
- TSSK6: involved in, IDA PMID:15870294
- TNNI3K: involved in, IDA PMID:12721663
- TBK1: involved in, IDA PMID:27103069
- MAPK4: involved in, TAS PMID:7969157
- MARK3: involved in, IMP PMID:23666762
- PKN1 (protein kinase N1): involved in, IDA PMID:17332740
- KALRN: involved in, TAS PMID:10023074
- VRK2: involved in, TAS PMID:9344656
- CDK11A: involved in, IDA PMID:12501247
- PKN2: involved in, IDA PMID:17332740; TAS PMID:9092545
- MAP4K3: involved in, IDA PMID:9275185
- HCST: involved in, IGI with PIK3R1, AKT1 PMID:10528161
- NEK10: involved in, IDA PMID:20956560
- SIK2: involved in, IDA PMID:14976552
- ERN2: involved in, IDA PMID:11175748
- MATK: involved in, TAS PMID:7530249
- HIPK2: involved in, IDA PMID:19448668
- OXSR1: involved in, TAS PMID:10083736; IDA PMID:14707132
- DAPK1: involved in, IDA PMID:10629061; TAS PMID:16756490
- STK4: acts upstream of or within, IDA PMID:11805089 | involved in, IDA PMID:8566796
- MORC3: acts upstream of or within, IDA PMID:17332504
- CDK16: involved in, TAS PMID:1437147
- HIPK1: involved in, IDA PMID:24559171
- LMTK2: involved in, IDA PMID:12393858
- ADM2: involved in, IDA (has input KDR) PMID:20596610
- NUAK1: involved in, IDA PMID:25329316
- ULK1: involved in, NAS PMID:9693035
- DCLK1: involved in, TAS PMID:9747029
- DYRK1B (dual specificity tyrosine phosphorylation regulated kinase 1B): involved in, IDA PMID:11980910; TAS PMID:9918863
- CAMK4 (calcium/calmodulin dependent protein kinase IV): involved in, TAS PMID:8089075
- LATS1: involved in, IDA PMID:10518011
- CAMK2D: involved in, IDA PMID:17179159
- IP6K3: involved in, IDA PMID:11502751
- CHEK2: involved in, IDA PMID:12717439
- DYRK3: involved in, IDA PMID:10779429; IDA PMID:29634919; IDA PMID:29973724; TAS PMID:9748265
- MARK4: involved in, TAS PMID:14594945; IMP PMID:23666762
- CSNK1G2: involved in, TAS PMID:9403068
- MKNK1: involved in, IDA PMID:9155018
- SIK1: involved in, IDA PMID:14976552; ISS
- PRKCD: involved in, IDA PMID:12649167; IDA PMID:16611985
- MINK1: involved in, IMP PMID:21690388; ISS
- LTK: involved in, TAS PMID:7685902
- RPS6KA1: involved in, IMP PMID:35772404
- PIK3CD: involved in, NAS PMID:9113989
- TXK: involved in, IDA (has input PARP1; has input EEF1A1) PMID:17177976
- PDGFB: involved in, IDA PMID:17942966
- MAP3K11: involved in, IDA PMID:11053428
- CCL2: involved in, TAS PMID:9670957
- MAML1: involved in, IDA PMID:16510869
- CDC25B: involved in, IDA PMID:17332740
- CAMK2B: involved in, TAS PMID:9060999
- TP53RK: involved in, IDA PMID:11546806
- GSK3B: involved in, IMP (has input GSKIP) PMID:16981698; IDA PMID:20937854
- CLK3: involved in, IDA PMID:9637771
- CDK2: involved in, IDA PMID:12944431; IMP PMID:29203878
- HASPIN: involved in, IDA PMID:11228240
- CSNK1E: involved in, IDA PMID:15917222; TAS PMID:7797465; ISS
- SIK3: involved in, IDA PMID:14976552
- FGR: involved in, TAS PMID:2995972
- BRSK1: involved in, IDA PMID:15150265
- STK11: involved in, IDA PMID:12805220; IDA PMID:25329316; TAS PMID:9428765
- RARA: involved in, IMP PMID:16456540
- STK24: involved in, IDA PMID:19604147
- NEK7: involved in, IDA PMID:12840024; IDA PMID:31409757
- FAM20C: involved in, IDA PMID:23754375; IDA PMID:25789606; IDA PMID:26091039
- STK38L: acts upstream of or within, IDA PMID:15037617 | involved in, IDA PMID:15067004
- NEK4: involved in, TAS PMID:8208544; ISS
- WNK2: involved in, IDA PMID:21733846
- MAPK8: involved in, IMP PMID:22441692
- STK26: involved in, IDA PMID:11641781
- CSNK2A3: involved in, IDA PMID:20625391
- GAS6 (growth arrest specific 6): involved in, IDA (has input AXL; has input AKT1) PMID:16359517
- LIMK2: involved in, IDA PMID:22328514
- ERG: involved in, TAS PMID:8502479
- SRPK2: involved in, IDA PMID:9472028
- LYN: involved in, IDA (has input PPP1R15A) PMID:11517336; TAS PMID:3561390
- PRKCB: involved in, TAS PMID:3755548
- CSNK1D: involved in, IDA PMID:16618118
- FGFR1 (fibroblast growth factor receptor 1): involved in, NAS PMID:1846977; NAS PMID:2159626
- CDK9: acts upstream of or within, IDA PMID:16109376
- MAP4K1: involved in, IDA (has input MAP3K1) PMID:8824585
- STK25: involved in, IDA (has input PDCD10) PMID:17657516
- STK10: involved in, TAS PMID:9278426
- IRAK2: involved in, TAS PMID:9374458
- PASK: involved in, IDA PMID:16275910
- PKN3: involved in, TAS PMID:10441506
- SRPK1 (SRSF protein kinase 1): involved in, IDA PMID:11509566; IDA PMID:9237760
- BIRC6 (baculoviral IAP repeat containing 6): involved in, TAS PMID:18329369
- TYK2: involved in, TAS PMID:2216457
- CALCA: involved in, IDA (has input KDR) PMID:20596610
- PRKCI: involved in, IDA PMID:8226978
- MAST3: involved in, IDA (part of negative regulation of phosphatase activity) PMID:28167675
- DYRK2: involved in, IDA PMID:11311121; TAS PMID:9748265
- CDK17 (cyclin dependent kinase 17): involved in, TAS PMID:1639063
- MAP3K8: involved in, TAS PMID:2072910
- COPS2: involved in, IDA (has input JUN) PMID:9535219
- VRK1: involved in, TAS PMID:9344656
- RNASEL: involved in, NAS PMID:7514601
- AKT1: acts upstream of or within, IDA PMID:14749367 | involved in, IDA PMID:11994271
- PTK6 (protein tyrosine kinase 6): involved in, TAS PMID:8036022
- CCL11: involved in, TAS PMID:10706854
- PRKACB: involved in, IDA PMID:12420224; IDA PMID:21880142
- MAK: involved in, IDA PMID:21986944
- MAPK6: involved in, TAS PMID:2032290; ISS
- LRRK2: involved in, IMP PMID:28720718
- MYLK (myosin light chain kinase): involved in, TAS PMID:8575746
- PIK3R4: involved in, NAS PMID:8999962
- NTRK1: involved in, IDA PMID:15488758
- MAP3K12: involved in, IDA PMID:14697235
- ROCK2 (Rho associated coiled-coil containing protein kinase 2): involved in, IDA PMID:18559669
- PAK2: acts upstream of or within, IDA PMID:11805089
- MAPK1: involved in, IDA (has input EIF4EBP1; has input JUN) PMID:23184662
- LATS2: involved in, IDA PMID:10871863
- CSK: involved in, TAS PMID:1945408
- HCK: involved in, TAS PMID:3496523
- AURKC: involved in, IDA PMID:15670791
- RUNX3: involved in, IDA PMID:20100835
- CDC42BPA (CDC42 binding protein kinase alpha): involved in, IDA PMID:9092543; TAS PMID:9092543
- MARK1: involved in, IDA PMID:14976552; IMP PMID:23666762
- DMPK: involved in, IDA PMID:10913253; IDA PMID:11287000
- GMFG: involved in, TAS PMID:7598724
- MKNK2: involved in, IDA PMID:11463832; TAS PMID:8415712
- MAP4K4: involved in, IDA PMID:9890973
- PDPK1: involved in, IDA PMID:14585963
- NEK6: involved in, IDA PMID:12840024; IDA PMID:31409757
- CDK11B: involved in, IDA PMID:12501247; TAS PMID:1639388
- NEK1: involved in, IDA PMID:19158487
- AURKA: acts upstream of or within, IDA PMID:21600873 | involved in, IDA (has input KIF18B; has input KIF2C) PMID:21820309; TAS PMID:9153231
- PHKG2: involved in, TAS PMID:2948189
- NUAK2: involved in, IDA PMID:14976552
- RPS6KA5 (ribosomal protein S6 kinase A5): involved in, IDA PMID:9687510
- MAPK9: involved in, IMP PMID:22441692
- STK17B: involved in, IDA PMID:9786912
- ZAP70: involved in, IDA PMID:12447358; NAS PMID:1423621
- JAK1: involved in, TAS PMID:1848670; IMP PMID:28111307
- SNRK: involved in, IDA PMID:12234663
- STK3: involved in, IDA PMID:8566796
- NEK11: involved in, IDA PMID:15161910; IDA PMID:19734889
- PRKDC: involved in, IDA PMID:26237645
- BRSK2: involved in, IDA PMID:14976552
- TNIK: involved in, IDA PMID:10521462; IDA PMID:15342639
- CDKL1: involved in, TAS PMID:1639063
- ERBB2: involved in, TAS PMID:10851066
- MAPK10: involved in, IMP PMID:22441692; ISS
- CDC42BPB: involved in, IDA PMID:21949762; ISS

Genes annotated directly: involved in, ISS (17):
DYRK1A, EIF2AK4, MAP3K21, MAST1, MAST2, MEX3B, NEK3, NLK, PICK1, PIM2, PPP3CB, PPP4R1, PRRT1, STK39, TESK2, WNK3, WNK4

Shown not to apply (7):
- COQ8A (coenzyme Q8A): involved in, IDA PMID:27499294
- COQ8B (coenzyme Q8B): involved in, IDA PMID:27499294
- RYK (receptor like tyrosine kinase): involved in, IDA PMID:10454588
- STRADA (STE20 related adaptor alpha): involved in, IDA PMID:12805220
- STRADB (STE20 related adaptor beta): involved in, IDA PMID:14517248
- TBCK (TBC1 domain containing kinase): involved in, NAS PMID:12471243
- TRIB2 (tribbles pseudokinase 2): involved in, ISS

Complexes and other annotated entities (2):
- Cyclin A1-CDK2 complex: involved in, IDA (has input INCA1) PMID:15159402
- Cyclin A2-CDK2 complex: involved in, IDA (has input INCA1) PMID:15159402

Further genes annotated to more specific terms (80):
ABI2, ABL2, ACVR1B, ALK, ATF2, ATM, BLK, BTK, CDK1, CDK10, CDK5R1, CSF1R, CSNK2A1, DDR1, DDR2, EEF2K, EFEMP1, EIF2AK1, EPHA3, EPHB1, EPHB2, ERBB4, FES, FGFR2, FGFR4,
FLT1, FLT3, FLT4, FYN, HTATIP2, IFNL4, IGF1R, IL15, IL21, INSR, IRAK1, JAK2, JAK3, KDR, KIT, MAP2K2, MAP3K3, MAP3K7, MAPK15, MAPKAPK5, MELK, MYLK2, MYO3A, NTRK2, PCK1,
PDGFA, PDGFRA, PDGFRB, PDK3, PEAK1, PIBF1, PIKFYVE, PKDCC, PRDX4, PRKD1, PRKX, PRLR, PTK2B, PTPN6, ROCK1, RPS6KB1, SLK, SMG1, SRC, SRMS, STK16, STK33, TAF1, TGFBR1, TNKS,
TSSK2, TTBK2, UHMK1, ULK2, ULK3
